Gene list: mTORC1-mediated signalling
Species: Homo sapiens
Database: Harmonizome dataset Reactome Pathways
Link: http://www.reactome.org/PathwayBrowser/#/R-HSA-166208
Set type: pathway
Association: protein-pathway associations from curated pathways
Measurement: association by literature curation

Genes (11):
RHEB, RPTOR, MLST8, MTOR, EEF2K, EIF4E, EIF4G1, EIF4B, EIF4EBP1, RPS6KB1, RPS6
